Organism: Rattus norvegicus
Source: Alliance of Genome Resources disease annotations
Evidence codes: IEA electronic annotation

Associated genes (1):
- Wnt7a (Wnt family member 7A): implicated via orthology, IEA based on WNT7A (Hsa)

Disease: Schinzel type phocomelia
A syndrome characterized by severe malformations of upper and lower limbs, severely hypoplastic pelvis, and abnormal genitalia that has material basis in homozygous or compound heterozygous mutation in the WNT7A gene on chromosome 3p25.1.
Identifier: DOID:0112181
Synonyms: AARRS; Al-Awadi/Raas-Rothschild/Schinzel phocomelia syndrome; Al-Awadi/Raas-Rothschild syndrome; Al Awadi Syndrome; Al Awadi Teebi Farag syndrome; aplasia/hypoplasia of limbs and pelvis
Parent terms: is a autosomal recessive disease; is a amenorrhea; is a syndrome; is a osteochondrodysplasia; is a Ectromelia
